Gene set: cytoplasmic structure defective early emb WBPhenotype:0000768
Species: Caenorhabditis elegans
Database: WormEnrichr library RNAi Phenotypes WormBase 2018
Set type: genes associated with a phenotype

Genes (13):
- did-2 (Charged multivesicular body protein 1b)
- etfb-1 (Electron transfer flavoprotein subunit beta)
- hgrs-1 (Hepatocyte growth factor-regulated tyrosine kinase substrate)
- kin-19 (Casein kinase I isoform alpha)
- lis-1 (Lissencephaly-1 homolog)
- nmt-1 (Glycylpeptide N-tetradecanoyltransferase;putative glycylpeptide N-tetradecanoyltransferase)
- rack-1 (Small ribosomal subunit protein RACK1)
- trd-1 (Tetratricopeptide repeat-containing protein trd-1)
- tsg-101 (Tumor susceptibility gene 101 protein)
- usp-50 (ubiquitinyl hydrolase 1)
- vps-32.1 (Charged multivesicular body protein 4b)
- vps-37 (VPS37 C-terminal domain-containing protein)
- ZK1098.9 (uncharacterized protein)
